chronic progressive external ophthalmoplegia
Homo sapiens, Harmonizome dataset DISEASES Curated Gene-Disease Association Evidence Scores

Set type: disease
Association: gene-disease associations by integrating evidence from manual literature curation
Measurement: association by literature curation

Genes (8):
TYMP, TWNK, SLC25A4, MGME1, POLG, DNA2, POLG2, RRM2B
